PIK-III
Homo sapiens, Probes & Drugs

Targets (5):
- PIK3CD (phosphatidylinositol-4,5-bisphosphate 3-kinase catalytic subunit delta): biochemical pActivity 5.92
- PI4KB (phosphatidylinositol 4-kinase beta): biochemical pActivity 5.35
- PIK3CA (phosphatidylinositol-4,5-bisphosphate 3-kinase catalytic subunit alpha): biochemical pActivity 5.4
- PIK3C3 (phosphatidylinositol 3-kinase catalytic subunit type 3): inhibitor; biochemical pActivity 7.74; cellular pActivity 7.92
- PIK3CG (phosphatidylinositol-4,5-bisphosphate 3-kinase catalytic subunit gamma): biochemical pActivity 5.52
